# gga-miR-466

Organism: Gallus gallus
Source: miRDB v6.0
Method: targets predicted by MirTarget, scored from 50 to 100; a score above 80 is most likely real

Predicted targets, score 80 to 90 (231):
AACS, ABHD2, ACOD1, ADAM22, ADAM9, ADGRB3, AGTPBP1, AKAP6, AMPH, ANO1, ARHGAP19, ARHGAP24, ARHGAP44, ASAP1, ATCAY, ATP5E, BCL7A, BEND7, BMPER, BMPR2, BMS1, BNIP2, BRSK1, BTBD6, C9orf78,
CACNB2, CADM2, CALHM2, CAPN9, CBR4, CCDC88B, CCN3, CCSER1, CD200R1B, CD36, CDK18, CDK19, CEP128, CGNL1, CHMP2B, CHMP5, CLOCK, CLSTN2, CLVS2, CNGA3, CNTFR, CNTN3, COPE, COPS7A, COX20,
CREBRF, CSRNP1, CTNND1, CYP7A1, DEK, DGKD, DIEXF, DNAL4, DPH6, DSG2, EDEM3, ELK3, ENPP1, EP300, EPC1, EPHA6, EPS8, ERICH1, ETNK1, FADD, FAM168B, FAM171A1, FAR1, FBN2, FBXO30,
FBXO47, FGF6, FGF7, FGFR3, FHIP2A, FNIP2, FOXF2, FOXO1, FST, GAK, GID8, GLI2, GLRB, GNB4, GOLPH3, GPD1L, GRAMD1B, GRIK4, HCFC2, HCN1, HECTD3, HMCN1, HOMER1, HSPA5, HTT,
IMPG1, IRF1, IRF6, JMJD1C, KCNA5, KCNJ4, KLF7, KRT6A, L3MBTL3, LARP1B, LARP4, LBR, LEUTX, LIMO1, LIN7A, LIN7C, LOC427400, LRAT, LRP6, LYAR, LYPD6, LZTS3, MAN1A2, MAP3K7, MAPK10,
MARCHF5, MGEA5, MORC4, MSRB3, MTX3, MYNN, MYO1E, NCBP3, NECAP1, NFAT5, NFKBIZ, NKD1, NRXN1, NUFIP1, NXPH2, OSBP2, PACSIN1, PACSIN2, PAFAH1B1, PALM2AKAP2, PAPD5, PARG, PAX2, PBRM1, PCDH8,
PCGF3, PCK1, PCNX1, PDE5A, PDGFRA, PEDS1, PIBF1, PKD1, PLEKHH2, PPIF, PRELP, PROSER2, PSMC3IP, PTN, RAB3C, RABGGTB, RARB, RASGEF1A, RC3H1, REEP2, RGMB, RIF1, RPS6KA5, RPS6KB1, SBNO2,
SCN3A, SEMA4D, SEPTIN9, SGCD, SIRT1, SKIL, SLC25A29, SLC35A3, SLC6A1, SLC8A1, SLITRK6, SLMAP, SPRED1, SPTLC1, STAG2, STK4, STRBP, STRN3, STXBP5, SV2C, SYNE3, SYNJ1, SYTL5, TAF13, TAF8,
TATDN3, TBC1D12, TBL1XR1, TCERG1, TCF20, TFAP2B, TFB2M, TGFBI, TGFBR2, TLK1, TMEM165, TMEM184B, TMEM47, TNFAIP6, TRAPPC2L, TRAPPC6A, TRPS1, TTBK2, UBE2W, UGCG, USP6NL, USP8, VCAN, VEGFD, VPS26A,
WDR62, WWP1, ZBTB18, ZNF236, ZNF521, ZNF532

Predicted targets, score 90 to 100 (162):
RNF44, DNAJC6, CEP97, FLI1, RTN4, ELAVL2, PRKCD, PITPNB, MEOX2, COX16, GTF2B, STARD13, GRIN2A, ING3, TEC, NETO2, ERBIN, PTPN3, MEF2A, GSK3A, SSBP2, FNBP1, PREX1, HDAC1, PTPRB,
PAPPA, CREBBP, VAMP4, ZFYVE1, HOPX, NOX4, GPR50, ROBO2, SLC38A2, ICK, FAM126B, DLL1, INO80D, NBEAL1, SHOC2, TMEM178B, WNT5B, WIPI2, GRHL1, PRRX1, PHF12, EPS15, CD81, MEGF9, ZCCHC24,
ATL2, NALCN, PIAS1, PDZRN3, MSANTD2, VEZF1, BRMS1L, PRPF4B, KPNA1, TENT5A, DAGLA, SULT4A1, ZBTB34, AQP3, HNF1B, EMP2, BOD1L1, TSHZ1, ATXN1, ARL8A, PIM3, SALL3, HOOK3, C16orf52, DAPK1,
KCNH5, SYT1, TJP1, SUSD6, LRCH1, RHPN2, KDM6A, TOB1, THAP1, TMEM150B, MFSD2A, FZD8, SNAP91, ROCK2, FBXL14, ELAVL4, RC3H2, GABPA, SLC13A2, SMOC1, MTF2, LIN54, TRIM63, COL24A1, ZDHHC8,
DLL4, CAPN6, TCF12, LEMD3, MBNL1, SFRP2, TFAP2A, MPP7, SAMD4A, ERMARD, TLL2, CCDC88A, ZNF385D, PRDM11, MAP4K3, TM9SF3, LMO3, MAN1A1, KAT6A, IARS2, SNRK, SUN1, ZNF608, COL11A1, ERLEC1,
TMCC1, NMRK2, GRID1, AMOTL1, FRMPD4, CNTN5, ATRN, FGFRL1, SALL1, GABRA2, BNC2, FAM135A, WTIP, TMEM161B, XKR6, ATAD1, VSNL1, NPY, CDC42BPA, BDNF, BCL6, PRKX, DOCK9, FGD4, CAB39,
NCSTN, ARV1, DACH1, NAA15, GSC, GLIS1, INPP5A, SYNGR3, LRRC7, ZNF292, NR4A3, FBXO34

Transcript models since retired from RefSeq, score 80 or more (359):
NM_001031236 XM_003640755 XM_003641695 XM_004935191 XM_004935194 XM_004935581 XM_004936544 XM_004936887 XM_004936888 XM_004936892 XM_004937046 XM_004937339 XM_004937687 XM_004937688 XM_004937722 XM_004937723 XM_004937725 XM_004937731 XM_004937965 XM_004938271 XM_004938814 XM_004938815 XM_004939175 XM_004939804 XM_004941236
XM_004941237 XM_004941238 XM_004941239 XM_004941529 XM_004942673 XM_004942746 XM_004942813 XM_004944723 XM_004944983 XM_004945565 XM_004947466 XM_004948741 XM_004949217 XM_004949410 XM_004949695 XM_015273860 XM_015273863 XM_015273871 XM_015274672 XM_015275130 XM_015275234 XM_015275255 XM_015275300 XM_015275311 XM_015275834
XM_015275846 XM_015275870 XM_015275962 XM_015275963 XM_015275967 XM_015276108 XM_015276109 XM_015277030 XM_015277237 XM_015277246 XM_015277279 XM_015277606 XM_015277608 XM_015277610 XM_015277691 XM_015278017 XM_015278020 XM_015278204 XM_015278205 XM_015278509 XM_015278518 XM_015278520 XM_015278687 XM_015278728 XM_015278767
XM_015278775 XM_015278844 XM_015278895 XM_015278901 XM_015278902 XM_015278976 XM_015278977 XM_015278979 XM_015278981 XM_015279006 XM_015279343 XM_015279350 XM_015279361 XM_015279396 XM_015279424 XM_015279732 XM_015279875 XM_015279889 XM_015280040 XM_015280203 XM_015280248 XM_015280300 XM_015280306 XM_015280307 XM_015280309
XM_015280483 XM_015280485 XM_015280557 XM_015280558 XM_015280559 XM_015280560 XM_015280562 XM_015280736 XM_015280996 XM_015281313 XM_015281320 XM_015281327 XM_015281331 XM_015281412 XM_015281413 XM_015281416 XM_015281417 XM_015281443 XM_015281499 XM_015281916 XM_015282415 XM_015282785 XM_015282814 XM_015282815 XM_015282905
XM_015282943 XM_015282946 XM_015283042 XM_015283134 XM_015283135 XM_015283352 XM_015283384 XM_015283438 XM_015283439 XM_015283441 XM_015283442 XM_015283443 XM_015283444 XM_015283445 XM_015283446 XM_015283447 XM_015283448 XM_015283449 XM_015283450 XM_015283569 XM_015283570 XM_015283571 XM_015283627 XM_015284293 XM_015284294
XM_015284303 XM_015284639 XM_015284640 XM_015284641 XM_015284642 XM_015284643 XM_015284644 XM_015284645 XM_015284647 XM_015284649 XM_015284650 XM_015284651 XM_015284652 XM_015284653 XM_015284654 XM_015284655 XM_015284656 XM_015284658 XM_015284659 XM_015284660 XM_015284661 XM_015284687 XM_015284688 XM_015284689 XM_015284690
XM_015284730 XM_015284736 XM_015284737 XM_015284802 XM_015284837 XM_015284942 XM_015284946 XM_015285370 XM_015285396 XM_015285423 XM_015285483 XM_015286149 XM_015286151 XM_015286152 XM_015286154 XM_015286169 XM_015286360 XM_015286601 XM_015286602 XM_015286603 XM_015286604 XM_015286605 XM_015286606 XM_015286609 XM_015286869
XM_015286870 XM_015286871 XM_015287191 XM_015287192 XM_015287193 XM_015287271 XM_015287518 XM_015287519 XM_015287520 XM_015287521 XM_015287522 XM_015287523 XM_015287594 XM_015287631 XM_015287771 XM_015287902 XM_015288006 XM_015288007 XM_015288100 XM_015288398 XM_015288520 XM_015288579 XM_015288580 XM_015288634 XM_015288652
XM_015288654 XM_015288661 XM_015288662 XM_015288673 XM_015288794 XM_015288799 XM_015288805 XM_015288813 XM_015288825 XM_015289009 XM_015289010 XM_015289465 XM_015289467 XM_015289468 XM_015289636 XM_015289726 XM_015289870 XM_015289871 XM_015289883 XM_015290091 XM_015290375 XM_015290427 XM_015290428 XM_015290433 XM_015290532
XM_015290534 XM_015290535 XM_015290536 XM_015290537 XM_015290538 XM_015290539 XM_015290540 XM_015290541 XM_015290855 XM_015290856 XM_015290857 XM_015290860 XM_015290861 XM_015290948 XM_015290950 XM_015290952 XM_015291089 XM_015291090 XM_015291091 XM_015291092 XM_015291093 XM_015291426 XM_015291427 XM_015291508 XM_015291728
XM_015291986 XM_015292018 XM_015292021 XM_015292023 XM_015292124 XM_015292451 XM_015292479 XM_015292480 XM_015292584 XM_015292585 XM_015292586 XM_015292588 XM_015292752 XM_015293018 XM_015293019 XM_015293020 XM_015293022 XM_015293023 XM_015293025 XM_015293026 XM_015293027 XM_015293028 XM_015293030 XM_015293032 XM_015293033
XM_015293034 XM_015293035 XM_015293036 XM_015293037 XM_015293038 XM_015293039 XM_015293158 XM_015293258 XM_015293465 XM_015293903 XM_015293904 XM_015293906 XM_015294014 XM_015294053 XM_015294062 XM_015294444 XM_015294578 XM_015295250 XM_015295787 XM_015297005 XM_015297006 XM_015297009 XM_015297010 XM_015297152 XM_015297153
XM_015297154 XM_015297543 XM_015297545 XM_015297546 XM_015298051 XM_015298053 XM_015298054 XM_015298528 XM_015298532 XM_015298535 XM_015298548 XM_015298556 XM_015298560 XM_015298564 XM_015298573 XM_015298594 XM_015298603 XM_015298609 XM_015298613 XM_015298618 XM_015298628 XM_015299146 XM_015299835 XM_015300112 XM_015300792
XM_015301418 XM_413790 XM_413799 XM_416117 XM_416410 XM_420631 XM_421853 XM_421964 XM_422162
